# KP4 PANCREAS

Organism: Homo sapiens
Source: Enrichr library Cancer Cell Line Encyclopedia
Set type: genes highly expressed in a cancer cell line relative to other lines
Resource: https://portals.broadinstitute.org/ccle/home

Genes (61):
- AADAC (arylacetamide deacetylase)
- AAGAB (alpha and gamma adaptin binding protein)
- ADGRL3 (adhesion G protein-coupled receptor L3)
- AKAP3 (A-kinase anchoring protein 3)
- ALDH8A1 (aldehyde dehydrogenase 8 family member A1)
- AMN1 (antagonist of mitotic exit network 1 homolog)
- ASB5 (ankyrin repeat and SOCS box containing 5)
- BMP5 (bone morphogenetic protein 5)
- BRINP3 (BMP/retinoic acid inducible neural specific 3)
- C1QTNF12 (C1q and TNF related 12)
- C6orf52 (chromosome 6 open reading frame 52)
- COLEC10 (collectin subfamily member 10)
- CRACDL (CRACD like)
- DIRAS3 (DIRAS family GTPase 3)
- DPYD (dihydropyrimidine dehydrogenase)
- ELFN1 (extracellular leucine rich repeat and fibronectin type III domain containing 1)
- EOMES (eomesodermin)
- ETFBKMT (electron transfer flavoprotein subunit beta lysine methyltransferase)
- FAM66C (family with sequence similarity 66 member C)
- GLI1 (GLI family zinc finger 1)
- GTF2H5 (general transcription factor IIH subunit 5)
- HGF (hepatocyte growth factor)
- HOXA2 (homeobox A2)
- HOXB5 (homeobox B5)
- IGSF10 (immunoglobulin superfamily member 10)
- KCND1 (potassium voltage-gated channel subfamily D member 1)
- KLRC3 (killer cell lectin like receptor C3)
- KLRC4 (killer cell lectin like receptor C4)
- KRR1 (KRR1 small subunit processome component)
- LCA5 (lebercilin LCA5)
- LOC100505592
- LOC201651
- LOC282997
- LOC401052
- LOC440131
- LOC440704
- LRRTM4 (leucine rich repeat transmembrane neuronal 4)
- MGARP (mitochondria localized glutamic acid rich protein)
- MIR4500HG (MIR4500 host gene)
- MYPN (myopalladin)
- NFYB (nuclear transcription factor Y subunit beta)
- NR2F1 (nuclear receptor subfamily 2 group F member 1)
- NR2F1-AS1 (NR2F1 regulatory antisense RNA 1)
- NR5A2 (nuclear receptor subfamily 5 group A member 2)
- PADI2 (peptidyl arginine deiminase 2)
- PCDH7 (protocadherin 7)
- PLB1 (phospholipase B1)
- RASL10A (RAS like family 10 member A)
- RMC1 (regulator of MON1-CCZ1)
- RUNDC3A (RUN domain containing 3A)
- SEMA3D (semaphorin 3D)
- SEMA3E (semaphorin 3E)
- SFTA1P (surfactant associated 1, lncRNA)
- SKIDA1 (SKI/DACH domain containing 1)
- SLC25A35 (solute carrier family 25 member 35)
- SPATA4 (spermatogenesis associated 4)
- SPOCK3 (SPARC (osteonectin), cwcv and kazal like domains proteoglycan 3)
- TAF2 (TATA-box binding protein associated factor 2)
- THSD7A (thrombospondin type 1 domain containing 7A)
- ZNF300P1 (zinc finger protein 300 pseudogene 1)
- ZNF674 (zinc finger protein 674)
